Organism: Homo sapiens
Source: miEAA, miRTarBase mature

microRNAs (18):
- hsa-miR-8485
- hsa-miR-6892-3p
- hsa-miR-2276-5p
- hsa-miR-877-3p
- hsa-miR-642a-5p
- hsa-miR-331-3p
- hsa-miR-208a-5p
- hsa-miR-642b-3p
- hsa-miR-6845-3p
- hsa-miR-4659b-3p
- hsa-miR-642a-3p
- hsa-miR-6881-3p
- hsa-miR-208b-5p
- hsa-miR-4659a-3p
- hsa-miR-4279
- hsa-miR-5589-3p
- hsa-miR-5683
- hsa-miR-6875-3p

microRNA set: PINX1
